Organism: Homo sapiens
Source: miEAA, miRPathDB GO Biological process mature

microRNAs (2):
- hsa-miR-324-3p
- hsa-miR-652-3p

microRNA set: polyamine biosynthetic process
